GO term: proline import across plasma membrane
Species: Bos taurus
Database: Gene Ontology annotations
Description: The directed movement of proline from outside of a cell into the cytoplasmic compartment.
Identifier: GO:1905647
Synonyms: proline import into cell
Parent terms: is a proline transmembrane transport; is a amino acid import across plasma membrane
Child terms with annotated genes: L-proline import across plasma membrane (2)
Aspect: biological process
Evidence codes: IEA electronic annotation

Genes annotated directly (1):
- SLC6A20 (solute carrier family 6 member 20): involved in, IEA

Further genes annotated to more specific terms (1):
- SLC38A2 (solute carrier family 38 member 2)
